Gene list: Prochlorperazine
Species: Homo sapiens
Database: Enrichr library MAGMA Drugs and Diseases
Set type: genes mapped to variants associated with a trait
Resource: https://github.com/nybell/drugsets/tree/main/DATA/GENESETS

Genes (24):
DRD1 ANKK1 GMNN TP53 CBX1 CYP3A4 ATXN2 MCL1 EHMT2 IL2 CYP1A2 MPHOSPH8 HTR2A HRH1 IDH1 DRD4 CYP2C19 BAZ2B RAPGEF4 DRD2 DRD3 CYP2D6 KDM4A CYP2C9
